90417-38-2
Homo sapiens, DSigDB

Evidence: ChEMBL activity

Targets (5):
- CYP1A2 (cytochrome P450 family 1 subfamily A member 2): AC50 15848.9 nM
- CYP2C9 (cytochrome P450 family 2 subfamily C member 9): AC50 3981.07 nM; Potency 3981.1 nM
- CYP2C19 (cytochrome P450 family 2 subfamily C member 19): Potency 398.1 nM; AC50 398.11 nM
- KDM4E (lysine demethylase 4E): Potency 12589.3 nM
- CYP2D6 (cytochrome P450 family 2 subfamily D member 6 (gene/pseudogene)): AC50 12589.2 nM; Potency 12589.3 nM
